Ebola virus - Eckron (Zaire, 1976): curated Gene Ontology annotations
Source: UniProt-GOA
Evidence codes: ISS sequence or structural similarity

extracellular region (cellular component, GO:0005576)
- GP (Pre-small/secreted glycoprotein): located in, ISS

host cell plasma membrane (cellular component, GO:0020002)
- GP: located in, ISS

virion membrane (cellular component, GO:0055036)
- GP: located in, ISS
